Organism: Homo sapiens
Source: miEAA, miRBase Seed family mature

microRNAs (1):
- hsa-miR-3675-3p

microRNA set: AUCUCUA
